InterPro Domains 2019
Organism: Caenorhabditis elegans
Source: WormEnrichr
Each entry lists genes whose proteins contain a domain or belong to a family.

3'5'-cyclic nucleotide phosphodiesterase, catalytic domain: pde-6, pde-5, pde-2, pde-1, pde-4, pde-3
ABC transporter-like: pgp-3, wht-3, pgp-1, ced-7, wht-1
Alpha crystallin/Hsp20 domain: hsp-16.48, hsp-16.49, hsp-16.11, hsp-16.2, sip-1, hsp-16.1, hsp-12.2, hsp-16.41
Alpha/beta hydrolase fold-1: abhd-5.1, abhd-3.2, ceeh-1, ceeh-2, lid-1, abhd-5.2
Amidohydrolase-related: unc-33, dhp-2, acsd-1, dhp-1, pyr-1
Aminoacyl-tRNA synthetase, class II: dars-1, gars-1, nars-1, kars-1, hars-1, sars-1, tars-1
BRCT domain: fcp-1, brc-1, brd-1, hsr-9, lpd-7
Band 7 domain: mec-2, phb-2, phb-1, sto-2, unc-1, sto-3, sto-1, sto-4
Basic-leucine zipper domain: zip-8, ces-2, jun-1, atfs-1, fos-1, skn-1
Bromodomain: bet-1, lex-1, cbp-1, nurf-1, lin-49, taf-1
CBS domain: cnnm-5, clh-3, cnnm-4, cnnm-1, cnnm-3
CNNM, transmembrane domain: cnnm-5, cnnm-4, cnnm-1, cnnm-3, cnnm-2
CRIB domain: ark-1, max-2, mrck-1, pak-2, pak-1
Calponin homology domain: grdn-1, zyg-12, unc-53, vav-1, anc-1, pat-6, ptrn-1, dys-1
Chromo domain: cec-3, cec-4, cec-1, chd-3, let-418
Chromo/chromo shadow domain: mys-1, cec-3, cec-4, cec-1, chd-3, let-418
Cullin homology domain: apc-2, cul-1, cul-3, cul-2, cul-5, cul-4, cul-6
Cullin protein, neddylation domain: cul-1, cul-3, cul-2, cul-5, cul-4, cul-6
Cullin, N-terminal: apc-2, cul-1, cul-3, cul-2, cul-5, cul-4, cul-6
Cyclic nucleotide-binding domain: kin-2, tax-4, epac-1, pxf-1, unc-103, egl-4
Cytosolic fatty-acid binding: lbp-4, lbp-5, lbp-6, lbp-7, lbp-9, lbp-1, lbp-2, lbp-3
Dbl homology (DH) domain: unc-89, vav-1, sos-1, osg-1, tag-52
Diacylglycerol/phorbol-ester binding: pkc-2, dkf-2, pkc-3, unc-13, pkc-1, tpa-1
DnaJ domain: dnj-2, dnj-5, dnj-1, dnj-21, dnj-10, dnj-20
Domain of unknown function DUF1605: ddx-15, mog-4, rha-2, rha-1, mog-1, ddx-35, mog-5
Double-stranded RNA-binding domain: adr-1, adr-2, drsh-1, rha-1, dcr-1
Dual specificity phosphatase, catalytic domain: cdc-14, lip-1, pir-1, vhp-1, cel-1
F-box domain: sdz-15, fsn-1, fbxa-224, mec-15, lin-23, dre-1, sel-10
FAD/NAD(P)-binding domain: gsr-1, trxr-1, trxr-2, dld-1, dpyd-1
FATC domain: atm-1, atl-1, smg-1, trr-1, let-363
FCP1 homology domain: cnep-1, scpl-3, scpl-4, fcp-1, scpl-1
Fatty acid desaturase domain: fat-4, fat-3, fat-2, fat-1, ttm-5
GPCR, family 2-like: pdfr-1, mom-5, seb-2, cfz-2, lat-2, lat-1
HD/PDEase domain: pde-6, pde-5, pde-2, pde-1, pde-4, pde-3
Hedgehog protein, Hint domain: wrt-8, wrt-6, wrt-4, wrt-1, qua-1
Helicase-associated domain: ddx-15, mog-4, rha-2, rha-1, mog-1, ddx-35, mog-5
Heme NO-binding: gcy-31, gcy-33, gcy-32, gcy-35, gcy-34, gcy-37, gcy-36
High mobility group box domain: hmg-1.2, egl-13, hmg-4, sox-2, pop-1, sem-2, hmg-3
Hint domain C-terminal: wrt-8, wrt-6, wrt-4, wrt-1, qua-1
Hint domain N-terminal: wrt-8, wrt-6, wrt-4, wrt-1, qua-1
